GOBP_CELLULAR_DETOXIFICATION_OF_ALDEHYDE
Homo sapiens, MSigDB 2026.2.Hs, GO biological process

cellular detoxification of aldehyde

Exact source: GO:0110095

Members (14):
- ADH4 (alcohol dehydrogenase 4 (class II), pi polypeptide)
- ADH5 (alcohol dehydrogenase 5 (class III), chi polypeptide)
- AKR1A1 (aldo-keto reductase family 1 member A1)
- AKR1B10 (aldo-keto reductase family 1 member B10)
- ALDH1A1 (aldehyde dehydrogenase 1 family member A1)
- ALDH2 (aldehyde dehydrogenase 2 family member)
- ALDH3A1 (aldehyde dehydrogenase 3 family member A1)
- ESD (esterase D)
- GATD1 (glutamine amidotransferase class 1 domain containing 1)
- HAGH (hydroxyacylglutathione hydrolase)
- PARK7 (Parkinsonism associated deglycase)
- PNKD (PNKD metallo-beta-lactamase domain containing)
- RDH11 (retinol dehydrogenase 11)
- RDH12 (retinol dehydrogenase 12)
